Organism: Homo sapiens
Source: Enrichr library Rare Diseases AutoRIF Gene Lists
Set type: genes associated with a disease
Resource: https://amp.pharm.mssm.edu/geneshot/

Genes (244):
SAA1, STXBP2, CHML, RPE, CCN2, GADD45B, SFTPA2, SLC7A11, ACTR3, SNAP25, ABCG2, KIF13A, ITGA4, FEV, TCF4, BORA, LDHC, SCAMP1, VPS33A, NXF1, VAMP7, RAB31, LAMP2, BLOC1S4, TLR9,
ATCAY, AP3D1, TLR3, STX11, TLR2, POLE, USP14, BCR, MC1R, PTBP2, HPS3, MGRN1, UBC, TYRP1, BLOC1S3, GAL, SLC24A5, SACS, CD38, RAB27B, GZMB, ABO, TGFB1, LAMP3, VPS39,
RAB38, MYO5A, COIL, BLOC1S5, CTNS, RAB27A, ASIP, STXBP3, SLC35D3, MYC, CD27, EDNRB, MALL, BLOC1S6, SLC45A2, MSC, AP3B2, TCF3, MUC1, MITF, TPO, FHL3, ATRN, SNAP29, SNAPIN,
LGALS3, EBP, MAG, LEPR, ATF4, PGD, MAP1LC3B, LTA, PIP4K2A, TYR, OSTM1, UPK2, SLC2A9, LYST, STX17, GAPDH, RHO, HPS5, GTF2H1, VAMP2, MCOLN1, MUC13, IL13, BLOC1S1, CD36,
VDR, ITCH, HPS1, AIDA, OCA2, VPS33B, POMC, PLA2G4A, CD34, TLR7, CD63, DCTN1, FGFR2, DDIT3, VPS11, CD83, AP3M2, F2, GATA1, ABCA1, ZAP70, HPS6, CPE, SCARB2, AIRE,
CXCR4, CCL2, SFTPC, ATP7B, MYO10, RAB9A, ARF1, P2RY1, MYH9, UNC13B, F9, GPR143, PRDX6, ANXA2, TRPM1, GCHFR, TRIO, CAST, GPI, TLR4, SNAI2, ACTR2, PTBP1, FAS, MICA,
IDH1, NPY, CRP, P2RY12, SLC15A4, PMEL, ABCA3, CTH, ARC, FH, DHFR, CCR2, ATP7A, SRY, PAH, VPS41, LAMP1, CXCL12, ABCC4, MLPH, CCL4, KITLG, HPS4, UNC13D, PRL,
SNAP23, CD46, SFTPA1, CD1C, CXCL8, NOD2, MCOLN3, ENDOU, DTNBP1, CCZ1, VPS18, CD1B, CXCL9, PDC, PGP, LDHA, GFI1, CHM, POU5F1, TGFBR2, NSF, VAMP8, RABGGTA, CHI3L1, HAX1,
HP, REN, G6PC3, SRI, CHGA, ZIC1, STS, RUNX1, AP3B1, CGA, AQP4, MUC5B, VWF, CTSD, GZMA, SRC, RAB32, RAB4B, VPS16, TNF, IL15, GFAP, BLOC1S2, EDN3, MSN,
KXD1, PLAU, DBT, SOX10, KIT, NUCLEOLIN, CDKN2A, APOE, ERG, TERT, MLANA, CD86, MREG, DCT, PAX3, TSG101, CA2, RAB11A, PRF1

Gene set: Hermansky-Pudlak syndrome
